cdk
Homo sapiens, Harmonizome dataset Phosphosite Textmining Biological Term Annotations

Set type: biological term
Association: protein-biological term associations by occurrence of biological term in abstracts of publications describing phosphosite on protein
Measurement: association by text-mining

Genes (126):
AKT1, AMPH, ANXA2, AR, ARID4A, ATF1, ATM, ATR, ATRIP, BIRC5, BRCA1, BRCA2, CCNA2, CCND1, CCNE1, CCNE2, CCNH, CDC25A, CDC25C, CDC6, CDC7, CDK1, CDK16, CDK2, CDK4,
CDK5, CDK5R1, CDK5R2, CDK6, CDK7, CDK9, CDKN1A, CDKN1B, CDKN1C, CDKN2A, CDT1, CEBPB, CFL1, CHEK1, CHEK2, DLG1, DNMT1, DPYSL2, EGFR, EPOR, EPRS1, ESR1, FEN1, FOXK2, FOXM1,
FOXO1, FOXO3, FOXP3, GSK3A, GSK3B, H1-6, H2AX, H3C1, HSP90AA1, HSP90AB1, INCA1, JAK2, KAT5, KCNAB2, KIF23, LATS2, MAP2, MAP2K1, MAPK1, MAPK14, MAPK3, MAPK7, MAPK8, MARCKS, MCL1,
MCM2, MDM2, MYBL2, MYOD1, NBN, NPM1, NR1I2, NR3C1, NR5A1, NUCLEOLIN, NUSAP1, PDGFRB, PELP1, PIK3C3, PNCK, POLM, POLR2A, PRC1, PRDX1, PRKAR1A, PTPN2, PXN, RARA, RB1, RBBP8,
RBL1, RBL2, RELA, RPA2, RPS6, RPS6KB1, RUNX1, RUNX2, RUNX3, SIRT2, SKP2, SMAD3, STAT3, STAT5A, STAT5B, STMN1, STT3A, TCF3, TICRR, TK1, TP53, TP73, TSPYL2, VIM, WEE1,
ZNF148
